Organism: Homo sapiens
Source: Enrichr library Rummagene signatures
Set type: gene sets mined from supplementary tables of open-access papers
Resource: https://rummagene.com/

Labelled up (489):
ITGA5, SAMSN1, THTPA, ANXA2, SAMD8, NDUFA10, RAB31, TNFAIP8, SIRPA, CLINT1, GPSM3, NCF1C, BRF1, MMADHC, TGDS, TBXAS1, HNRNPCL1, MIDN, MAPK1IP1L, ITGB1, EIF2S3, ASCC3, SMIM7, ABRAXAS1, MAP2K2,
BHLHE41, MSRB1, RAD21, PFKL, PRDX1, RNF213, NSFL1C, NECTIN2, PIM1, ARHGAP25, PPP1R12A, ZFP36, CAPRIN1, TRAPPC10, CSNK1D, S100A9, NRP1, PIP4P1, ARGLU1, LYZ, WARS1, ADGRE2, UBA5, LILRB5, HNRNPF,
KIAA0040, ARPC4, UBE2W, TAOK3, DCTN4, ARAF, IL1B, LAPTM4A, TNFSF10, CREBRF, HSPA1B, KPNB1, FAM241A, CD3E, C5AR1, DCAF8, NFRKB, HERPUD2, ME1, BRD4, ITGB2, PABPC4, RAB3IP, RPS29, SP140L,
UBE2L6, FOXK2, UBE2Z, MYOF, ATP13A3, PNISR, TMSB10, PLCB3, SCAF8, GNAI3, SARS2, ATP6AP2, IL10RA, GBP3, SNX9, RALB, TMEM248, PHF5A, MMP9, WASHC2A, CCL24, ACTG1, FGD3, SLAMF8, SPPL2B,
LAMP2, NOTCH2, SAXO2, COPZ1, GNAI2, SLC2A3, HIPK3, WASHC4, BID, DMTF1, HNRNPCL2, NFYB, RPL18A, CCSER2, SENP7, S100A11, PLPBP, CTSD, PPHLN1, WASHC2C, SLAMF6, PLAUR, NOL11, TPP2, ATN1,
SRGN, ALDOA, CEMIP2, CCDC117, STAT3, LILRB2, RUNX3, NONO, HNRNPA3, MRPS21, NAPG, CYBB, PPM1B, YLPM1, MAP3K7, MFSD6, MTRF1L, APOL2, ARPIN, S100A8, RPS26P11, TPD52L2, SQOR, SP110, IL13RA1,
TAGLN2, NCF1, CNNM4, GBP1, LCK, EDEM3, CXCL2, FKBP15, SH3BGRL3, PTMS, TRAM1, IER3, IRF1, RPL4, FDFT1, IL3RA, P4HB, PSAP, PIK3AP1, PRP4K, PRKCB, HNRNPK, SBNO2, BRWD1, RPS14,
CDC40, RPS9, TIA1, LAIR1, CDC26, FKBP5, FUBP3, STAG1, CCNI, CD47, TMEM167A, ZNG1A, GLUL, TXNIP, HNRNPCL4, EIF3F, LAT, PJA1, ASPH, SKIL, CASP8, MED24, RPL6, RBM5, RPS26,
SECISBP2L, SPG21, PTEN, JUND, CDC42, HERC4, ELMOD3, ANXA2P2, DPY30, NOMO3, CYLD, ZFP91, UCP2, RAI14, TNIP1, GTF2I, PSMB10, HMGB1, STX3, CNDP2, PACS2, HDAC6, OPA1, HMGCS1, ACSL5,
GINM1, RPL17, NEK2, EMC2, NCF2, DNAJC21, DNAJB1, DKC1, TNF, DPYSL2, LARP7, ANKRD12, RB1, FLVCR1, TMPO, MTCH1, GFPT1, DGCR8, CMTR1, CD46, VAPB, RAB8B, FASTK, CSF1R, TADA2B,
REC8, CORO1A, EIF4E2, BSG, M6PR, SLC37A2, APC, RPL8, CYBC1, AHNAK, VPS29, PHAX, HYOU1, TM9SF2, RAB22A, USP34, MRFAP1L1, ACTR2, TXNRD1, GCLC, LILRA4, FBL, CDKN1A, G3BP2, NOMO1,
UBE2M, YARS1, SLC38A8, RPS16, CD74, RPS6KA1, MRPS18A, NCF1B, CXCL6, EDF1, CCDC152, ELF4, MAP4K5, ANXA5, PTPRC, PCGF6, MAPK3, PTPN6, FLNA, TMEM265, SMN2, RNF149, RTCB, CTSB, FNDC3B,
MYL6, DENND11, HIPK1, GABARAP, BTF3, NR4A3, RAB5A, HERPUD1, GSN, TMEM183BP, SEL1L, KLF6, GDI1, IRF9, MRFAP1, SSU72, CD40, CRTC2, LAIR2, TYROBP, EMP3, FGL2, ALG13, CALM3, PIK3C3,
RPL18, PRKRIP1, TXN2, CFL1, SON, NPTN, TOMM7, CYREN, NFE2L2, USE1, SDE2, PNRC2, STT3A, EHMT1, SP140, ZFTA, HNRNPH1, ADGRE5, GBP2, LILRA2, SUMO1, ATP6V1E1, MTF2, NRAS, ZNG1C,
GET3, INPP5A, PTPN4, PPP1R14B, HNRNPC, HLA-DRA, MORF4L1, APOL1, MMS19, ZNG1B, AHRR, SETD1B, PSMB9, GSTK1, COG5, PTPRE, SEC23B, KLF2, H2AC18, FURIN, DCAF5, LMAN1, IL10RB, RMDN3, RPL29,
DENND6A, PPCDC, ARL1, STIM1, RHOA, VCPIP1, SKA2, VIM, RNF103-CHMP3, H2AC19, SNRK, ENG, CXCL5, LILRA3, CTSH, OGFR, ATG4B, TGFBI, CYP2S1, IL1R2, YPEL5, CAAP1, ZNF267, TNFAIP2, FTL,
STRADA, RHOQ, HSPD1, USP15, AEBP2, PLEKHO1, DOCK10, HNRNPR, CHD1, BUD31, SFXN1, NOMO2, CUL5, S100A6, GPATCH2L, AP4B1, PDE7A, EZR, NUP50, CALM1, TALDO1, LYPLA1, GPX4, DBNL, ATP5PO,
SMARCD2, HIGD1A, LILRB1, NUDT21, TMEM183A, SMN1, YIPF3, GPCPD1, LILRA6, MAN1A2, PYROXD1, RPS2, JMJD1C, DDA1, CIRBP, LAPTM5, CHMP3, EIF2S3B, RPS6KB1, SAE1, RRAGC, PLEKHA3, HM13, COX7A2, CXCL1,
ZNG1E, CYP1B1, NUMB, GANAB, CS, KYNU, BOLA3, H1-4, ZNG1F, NUDT9, ARF1, NARF, MSH2, SRSF4, RACK1, CNOT6L, VKORC1, OAZ1, SLC2A14, ITGAM, CCL5, SMAP2, ECD, HAT1, YWHAH,
PRMT2, CXCL3, PINX1, MYO1G, METTL23, TBC1D2B, ARHGAP31, COX7A2P2, ANPEP, SOD2, PHF11, CXCL16, LILRA1, ZFAND5

Set: PMC9938546-12885 2023 10645 MOESM4 ESM.xlsx-DEGs up-Supplementary Data 3
Study: PMC9938546
